Structure: hypophyseal capillary
Species: Danio rerio
Database: Alliance of Genome Resources curated wild-type expression
Description: Pair of capillaries that bilaterally encompass the hypophysis starting at the anterior aspect of the hypophysis (pituitary).   Directly posterior to the pituitary, the two capillaries fuse with the hypophyseal vein.
Identifier: ZFA:0005790
Parent terms: is a anatomical entity; is a capillary; part of brain vasculature
Aspect: zebrafish anatomy

Genes expressed here (2):
- plvapb (plasmalemma vesicle associated protein b): (Larval:Day 5, RNA in situ) PMID:31740533; (Larval:Protruding-mouth, RNA in situ) PMID:31740533; 1 more
- plvapa (plasmalemma vesicle associated protein a): (Adult, RNA in situ) PMID:31740533; (Larval:Day 5, RNA in situ) PMID:31740533
